Gene set: TUB-AS1
Species: Homo sapiens
Database: Enrichr library lncHUB lncRNA Co-Expression
Set type: genes whose expression correlates most with the named gene across public RNA-seq samples
Resource: https://amp.pharm.mssm.edu/lnchub/

Genes (100):
- OGDHL (oxoglutarate dehydrogenase L)
- SLC16A7 (solute carrier family 16 member 7)
- SNX29 (sorting nexin 29)
- DGKI (diacylglycerol kinase iota)
- PLCXD3 (phosphatidylinositol specific phospholipase C X domain containing 3)
- TBC1D19 (TBC1 domain family member 19)
- ARHGAP24 (Rho GTPase activating protein 24)
- RNF152 (ring finger protein 152)
- MIOX (myo-inositol oxygenase)
- TMEM174 (transmembrane protein 174)
- CNTNAP5 (contactin associated protein family member 5)
- CDKL1 (cyclin dependent kinase like 1)
- PPM1L (protein phosphatase, Mg2+/Mn2+ dependent 1L)
- WDFY3 (WD repeat and FYVE domain containing 3)
- OR51B6 (olfactory receptor family 51 subfamily B member 6)
- RRAGD (Ras related GTP binding D)
- TSPAN33 (tetraspanin 33)
- SLC22A8 (solute carrier family 22 member 8)
- MINDY2 (MINDY lysine 48 deubiquitinase 2)
- SLC22A13 (solute carrier family 22 member 13)
- OR1B1 (olfactory receptor family 1 subfamily B member 1)
- FNIP2 (folliculin interacting protein 2)
- PDE4D (phosphodiesterase 4D)
- TRHDE (thyrotropin releasing hormone degrading enzyme)
- ACAT1 (acetyl-CoA acetyltransferase 1)
- SLC17A1 (solute carrier family 17 member 1)
- SLC5A12 (solute carrier family 5 member 12)
- KL (klotho)
- WDR72 (WD repeat domain 72)
- SLC2A11 (solute carrier family 2 member 11)
- SLC16A9 (solute carrier family 16 member 9)
- ACOT11 (acyl-CoA thioesterase 11)
- OR52B6 (olfactory receptor family 52 subfamily B member 6)
- AGXT2 (alanine--glyoxylate aminotransferase 2)
- ZNF483 (zinc finger protein 483)
- MOB1B (MOB kinase activator 1B)
- CUBN (cubilin)
- DMAC2L (distal membrane arm assembly component 2 like)
- LIN7A (lin-7 cell polarity scaffold A)
- MSRA (methionine sulfoxide reductase A)
- ACSM2B (acyl-CoA synthetase medium chain family member 2B)
- LRRC9 (leucine rich repeat containing 9)
- CPEB4 (cytoplasmic polyadenylation element binding protein 4)
- CCDC144A (coiled-coil domain containing 144A)
- SLC36A2 (solute carrier family 36 member 2)
- LOC102723451 (family with sequence similarity 243 member B)
- ELOA2 (elongin A2)
- NAT8 (N-acetyltransferase 8 (putative))
- SYT10 (synaptotagmin 10)
- STPG2 (sperm tail PG-rich repeat containing 2)
- KIAA1328 (KIAA1328)
- PRUNE2 (prune homolog 2 with BCH domain)
- CDR1 (cerebellar degeneration related 1)
- FAM151A (family with sequence similarity 151 member A)
- UBE2Q2P16 (UBE2Q2 pseudogene 16)
- CLNK (cytokine dependent hematopoietic cell linker)
- SLC2A13 (solute carrier family 2 member 13)
- UNC5D (unc-5 netrin receptor D)
- SNX13 (sorting nexin 13)
- OR11H1 (olfactory receptor family 11 subfamily H member 1)
- OR11H12 (olfactory receptor family 11 subfamily H member 12)
- BKGD (beta-keto-L-gulonate decarboxylase)
- MAN2A1 (mannosidase alpha class 2A member 1)
- TUB (TUB bipartite transcription factor)
- OR1L8 (olfactory receptor family 1 subfamily L member 8)
- SLC3A1 (solute carrier family 3 member 1)
- ACSS3 (acyl-CoA synthetase short chain family member 3)
- SPMIP2 (sperm microtubule inner protein 2)
- AP5M1 (adaptor related protein complex 5 subunit mu 1)
- ZBTB20 (zinc finger and BTB domain containing 20)
- MLYCD (malonyl-CoA decarboxylase)
- PPARGC1A (PPARG coactivator 1 alpha)
- PLCZ1 (phospholipase C zeta 1)
- THSD7A (thrombospondin type 1 domain containing 7A)
- OXCT1 (3-oxoacid CoA-transferase 1)
- ANO5 (anoctamin 5)
- NOX4 (NADPH oxidase 4)
- TRMT9B (tRNA methyltransferase 9B (putative))
- SLC22A11 (solute carrier family 22 member 11)
- PLCL2 (phospholipase C like 2)
- KIF21A (kinesin family member 21A)
- ATP6V1A (ATPase H+ transporting V1 subunit A)
- HS6ST3 (heparan sulfate 6-O-sulfotransferase 3)
- CLCN5 (Cl-/H+ antiporter 5)
- OR51F2 (olfactory receptor family 51 subfamily F member 2)
- OR1L4 (olfactory receptor family 1 subfamily L member 4)
- PREPL (prolyl endopeptidase like)
- PURA (purine rich element binding protein A)
- CDH7 (cadherin 7)
- HOGA1 (4-hydroxy-2-oxoglutarate aldolase 1)
- PEPD (peptidase D)
- SLC13A3 (solute carrier family 13 member 3)
- CHIC1 (cysteine rich hydrophobic domain 1)
- CNTN3 (contactin 3)
- NFAT5 (nuclear factor of activated T cells 5)
- SLC22A6 (solute carrier family 22 member 6)
- TINAG (tubulointerstitial nephritis antigen)
- SETD3 (SET domain containing 3, actin N3(tau)-histidine methyltransferase)
- ACSM2A (acyl-CoA synthetase medium chain family member 2A)
- CUL5 (cullin 5)
